# generation of precursor metabolites and energy

Organism: Homo sapiens
Source: Harmonizome dataset GO Biological Process Annotations
Set type: biological process
Association: gene-biological process associations from curated gene annotations
Measurement: association by literature curation

The chemical reactions and pathways resulting in the formation of precursor metabolites, substances from which energy is derived, and any process involved in the liberation of energy from these substances. (Gene Ontology, GO_0006091)

Genes (366):
ABCC8, ACACA, ACACB, ACADVL, ACLY, ACO2, ACOX1, ACSM1, ADCY1, ADCY2, ADCY3, ADCY4, ADCY5, ADCY6, ADCY7, ADCY8, ADCY9, ADGRF5, ADIPOQ, ADPGK, ADRA2A, ADRA2C, ADRB1, ADRB3, AGL,
AGPAT1, AK2, AKAP5, AKT1, AKT2, ALDH5A1, ALDOA, ALDOB, ALDOC, AQP7, ASIP, ATP5F1A, ATP5F1B, ATP5F1C, ATP5F1D, ATP5F1E, ATP5IF1, ATP5MC1, ATP5MC2, ATP5MC3, ATP5ME, ATP5MF, ATP5MG, ATP5PB, ATP5PD,
ATP5PF, ATP5PO, AVP, AVPR1A, BDNF, BLOC1S1, BPGM, CACNA1A, CACNA1C, CACNA1D, CACNA1E, CACNA2D2, CAT, CEBPA, CHCHD10, CHCHD5, CHRM3, COQ7, COQ9, COX10, COX15, COX17, COX19, COX4I1, COX4I2,
COX5A, COX5B, COX6A1, COX6A2, COX6B1, COX6C, COX7A1, COX7A2L, COX7B, COX7C, COX8A, COXFA4, CPS1, CROT, CYB561, CYB5R4, CYC1, CYCS, CYP1A2, DHTKD1, DLD, DLST, DMAC2L, ENO1, ENO2,
ENO3, ENPP1, ETFA, ETFB, ETFDH, FASN, FASTKD1, FASTKD2, FASTKD3, FASTKD4, FASTKD5, FDXR, FECH, FFAR1, FXN, G6PC1, GAA, GAPDH, GAPDHS, GBE1, GCG, GCGR, GCK, GFPT1, GFPT2,
GIPR, GLP1R, GNAS, GNB1, GNB2, GNB3, GNB4, GNG10, GNG11, GNG12, GNG13, GNG2, GNG3, GNG4, GNG5, GNG7, GNG8, GNMT, GNPDA1, GPI, GSK3A, GSK3B, GYG1, GYG2, GYS1,
GYS2, HK1, HK2, HK3, HKDC1, IL6ST, INS, IQGAP1, ITPR1, ITPR2, ITPR3, KCNB1, KCNC2, KCNG2, KCNJ11, KCNS3, KL, LDHA, LEP, LEPR, MARCKS, MC4R, MCHR1, ME3, MECP2,
MLX, MLXIPL, MRAP2, MSH2, MT-ATP6, MT-ATP8, MT-CO1, MT-CO2, MT-CO3, MT-CYB, MT-ND1, MT-ND2, MT-ND3, MT-ND4, MT-ND4L, MT-ND5, MT-ND6, MT3, MTFR1, MTFR2, MYBBP1A, MYC, NDUFA1, NDUFA10, NDUFA11,
NDUFA12, NDUFA13, NDUFA2, NDUFA3, NDUFA5, NDUFA6, NDUFA7, NDUFA8, NDUFA9, NDUFAB1, NDUFAF1, NDUFAF2, NDUFB1, NDUFB10, NDUFB11, NDUFB2, NDUFB3, NDUFB4, NDUFB5, NDUFB6, NDUFB7, NDUFB8, NDUFB9, NDUFC1, NDUFC2,
NDUFC2-KCTD14, NDUFS1, NDUFS2, NDUFS3, NDUFS4, NDUFS5, NDUFS6, NDUFS7, NDUFS8, NDUFV1, NDUFV2, NDUFV3, NFATC3, NFATC4, NHLRC1, NIPSNAP2, NR1D1, NRF1, OGDH, OGDHL, OXA1L, PANK2, PCDH12, PDHA1, PDHA2,
PDX1, PER2, PFKFB1, PFKFB2, PFKFB3, PFKFB4, PFKL, PFKM, PFKP, PGAM1, PGAM2, PGAM4, PGK1, PGK2, PGM1, PGM2, PGM2L1, PGM5, PHKA1, PHKA2, PHKB, PHKG1, PHKG2, PID1, PINK1,
PKLR, PKM, POMC, PPARD, PPARGC1A, PPP1CA, PPP1CB, PPP1CC, PPP1R1A, PPP1R2, PPP1R3A, PPP1R3B, PPP1R3C, PPP1R3D, PPP1R3E, PPP2R5D, PRKAA2, PRKAB2, PRKACA, PRKACB, PRKACG, PRKAG2, PRKAG3, PRKAR1A, PRKAR1B,
PRKAR2A, PRKAR2B, PRKCA, PRLH, PYGB, PYGL, PYGM, RAP1A, RAPGEF3, RAPGEF4, RPS27A, RUNX1T1, SCO1, SCO2, SDHA, SDHAF2, SDHB, SDHC, SDHD, SIRT3, SLC25A13, SLC25A14, SLC25A25, SLC25A27, SLC25A3,
SLC25A4, SLC25A5, SLC25A6, SLC2A1, SLC2A2, SNAP25, SNCA, SOD2, STK11, STK40, STX1A, STXBP1, SURF1, SYT5, TAFAZZIN, TALDO1, TCF7L2, TEFM, THTPA, TKT, TPI1, UBA52, UBB, UBC, UCN,
UCP1, UCP2, UCP3, UGP2, UQCR10, UQCR11, UQCRB, UQCRC1, UQCRC2, UQCRFS1, UQCRH, UQCRQ, VAMP2, VGF, WDR93, XYLB

Link: http://amigo.geneontology.org/amigo/term/GO:0006091
